Organism: Homo sapiens
Source: Harmonizome dataset TISSUES Text-mining Tissue Protein Expression Evidence Scores
Set type: tissue
Association: protein-tissue associations from automated text-mining of biomedical literature
Measurement: association by text-mining

Genes (689):
FSHR, GDF9, BMP15, HSD3B1, AMH, IGF1, INHA, CYP19A1, LHCGR, STAR, FOXL2, CBARP, GNRH1, FST, EREG, AREG, HAS2, NR5A1, TNFAIP6, PGR, AMHR2, ZP3, INS, CCND2, ESR2,
GJA1, TGFB1, IGFBP2, CYP11A1, KITLG, NR5A2, ESR1, BMPR2, PRL, IGFBP3, IGFBP5, BMP6, ZP4, PTGS2, PLG, CASP3, PCNA, SMAD2, ADAMTS1, GATA4, IGFBP4, AR, FDX1, BMPR1B, ZP2,
IGFBP1, CYP17A1, ZP1, BTC, BAX, FGF2, ADCY2, PGF, AKT1, CCNB1, HSD17B1, LEP, GREM1, PTGER2, AKR1C1, HSD17B6, MAPK3, IGF2, PDE3A, PAPPA, AMBP, ACVR1B, ZFPM2, FGF1, BMP4,
PLAT, INHBA, DLEC1, DNTT, GPR3, HSD17B1P1, VCAN, ACVR2A, SPAM1, OOSP1, NR0B1, H1-8, EDN2, PRKAR2B, TNF, SMAD5, GNRHR, SMAD3, SOX9, IL1B, SMAD4, FASLG, NLRP5, TGFB2, PRSS23,
FN1, BMP7, FAM110C, ATIC, TIMP1, SRY, FIGLA, SCARB1, TF, DMRT1, GJA4, GATA6, WT1, FOXO1, TP53, ADCYAP1, ADIPOR2, ZNF474, FOXP2, BMPR1A, DAZL, CREB1, CYP51A1, VIP, NPPC,
IGF2R, POU5F1B, CYP2B6, PGRMC1, PFKP, AHR, ADIPOR1, EGFR, MVK, LDLR, LEPR, VEGFA, MIXL1, ALB, IGF1R, CALB2, ANXA5, GH1, CREBRF, INHBB, POU5F1, PPP4R4, USF2, RHCG, TGFBR1,
RNASEH2A, POMC, FSHB, SLC2A1, GPR149, IFI30, SMAD1, NOBOX, LRP5, PHB1, H3-7, H3-3B, H3-3A, FGF7, COL4A1, CTNNB1, DRAM2, SLC39A9, SMAD6, BMP2, NR4A1, PAEP, DGAT2L6, SNRPF, A1BG,
TRIM61, XIAP, PRLR, PTEN, NANOG, MDK, BTG4, INSR, GPR12, CEBPB, HSD11B1, SOHLH2, ITIH4, HSD3B2, ACTB, TGFBR2, FOXO3, CD99, SERPINE2, PCSK6, ITGA6, TRPC3, ACTG1, USF1, TSPO,
SHBG, TIMP3, LRP8, ACVR1, GHR, GAPDH, PTGER3, TOX2, ACVR1C, SNURF, GABRE, EDN1, CD44, FIBP, FGF9, PPARG, SERBP1, OVGP1, AFP, CREM, UBXN8, SLC39A13, ODC1, SOD2, ZNF33B,
ADAMTS2, FANCL, ADAM17, SPRY2, ID4, KLHL8, FGF10, MMP2, ID1, TGFB3, SPRY3, HTRA2, PDE4D, HTRA1, RPL19, TIMP2, CDK4, TRPC6, FZD4, SRD5A1, CASP8, FLT1, CFLAR, CYTL1, ZNF14,
ADAMTS16, MRPS2, BEX3, SMAD7, IL1A, OXT, NID1, MTOR, VWC2, HRAS, MAPK1, CDK1, CRTC2, PLK2, SFRP4, SLC30A9, ATP5ME, ZAR1, HAPLN1, GHRH, PTGFR, ID3, PTGER4, EIF4ENIF1, DIP2B,
SLC39A12, ALCAM, RARRES2, OLR1, ITGB5, ZNF202, SLC30A6, SCAMP4, FGD3, IL6, ERMP1, OSBPL6, CTSL, GCLM, CALM2, RGS2, TLK2, CYP1B1, NOS3, HOXA7, PLA2G1B, CDKN1B, HSPA4L, SOX2, STC1,
BAMBI, PPARA, CDH2, PTTG3P, PGRMC2, CALM3, PER2, CALM1, RUNX1, GCLC, PRKG2, MRPL41, SDAD1, PGC, IGFBP6, MSMO1, BCL2L1, LDHA, NFIB, LHX8, RB1, MLKL, CYP1A1, DHCR24, IHH,
OXTR, G6PD, BCAN, MCM8, TNFSF12, CAMK1D, NKX2-4, MMP9, SDC4, GNAS, STAT3, VLDLR, SPRY4, INSL3, PTGS1, NGF, HSPE1, ITPKA, ANGPT2, CARTPT, FGFR2, ITGB1, ZGLP1, SCP2, PTGER1,
IVNS1ABP, RNF4, PLAU, LAPTM4A, SOHLH1, ANKRD22, EDNRA, CCN2, FURIN, CDH1, JUN, RSPO1, MAP2K1, SLC2A4, NUP54, RPS6, CMKLR1, PRKACA, LHX9, ORC5, HSPA4, ACTA1, TGFBR3, TEX101, MED18,
PIK3R1, MAP2K2, TUBA1A, CLUH, FOS, HMGCS1, BAD, SMAD9, TGFB1I1, ACR, IRS1, SEM1, JAG1, GHRL, NRIP1, MKI67, ASZ1, ANGPT4, PDE4A, YBX2, EGR1, DDX46, HSPG2, PHF20, CAT,
TTF1, FANCF, PDILT, HYAL1, ACP3, ADAMTS19, MSH6, NPPA, GPER1, TRIB2, PRKAG1, NPC1, RXFP2, ARFGAP3, BRCA1, NOTCH2NLA, TNFRSF1A, SUGT1, NOTCH2, ISM2, CARD17P, NUMA1, TRIM40, CALR3, BCL2,
BRD9, MET, VNN2, MMP25, FGF4, SPRR2D, COMT, CDK2, ALPG, TFPI2, ACSL3, ALPL, ALPP, SPSB4, PCSK5, TLR4, SKI, RETN, RABGAP1, GMEB1, CD36, VCL, ZNF461, CHRM1, BDNF,
CASP9, CSH2, NR3C1, OR1E1, CCNE2, HYAL2, APAF1, ADAMTS3, NTF4, GHRHR, IL1R1, MMP1, HSD17B3, UPP2, IL1R2, PLA2G4A, MYO18A, BARD1, PBX2, RUNX2, NOG, HIF1A, GADD45B, NR4A3, MMP19,
VNN1, ZFR, PDGFRB, TP53I3, G3BP2, BMP5, GDF10, RGS11, MAPK14, UMODL1, FERMT2, GPX1, APOE, MIDN, CCNB1IP1, THRA, THBS1, FUT4, NLRP14, SMARCA5, SPRY1, DICER1, TSPYL5, TFAM, ZBTB32,
ALK, SCRN1, CSH1, NFIA, GFPT2, CBY1, SULT1E1, GDF3, RBMXL2, ALDOA, DHH, BUB3, ADAM2, AURKA, TNFSF10, TBC1D1, BCL2L11, PTGES, COLEC12, PTPN4, IMMP2L, UTP20, FGF8, ECE2, SNRPN,
DNMT1, IRX6, SCARB2, ACVR2B, HSD3B7, AKR1C2, SGK1, SOX30, IRS2, HSPH1, SMO, APOA1, RXRB, HMGCR, HLA-G, ATF7IP, JUND, BCKDHB, CITED4, BID, KHDC3L, SFPQ, EPHA8, DLX6, RGS16,
TXN2, SLC39A10, EPHA5, PPM1K, DPF1, PROK1, CSTF2T, CBX4, SLC30A7, PEX19, WEE2, SLC39A7, PRDX3, HYAL4, CATSPER1, CDV3, DNMT3A, EPHA3, DND1, TPST2, RPS6KA2, PRKAB1, ALDH9A1, UQCRC1, PRKAA2,
PLA2G6, NSDHL, ADSS2, IVD, RBBP7, GZMB, GFPT1, SEMA6D, PMVK, PARN, EIF3F, ADM2, OLFM1, IZUMO1, TTC34, IGF2BP3, SOX15, DUSP16, MIR184, PDE6C, AKAP8, S100A10, GPX3, AVEN, FXR1,
PIGM, EFNA5, HAS3, ATP5F1A, PTBP1, ALDH1A2, CCRL2, KIF20A, PDE8A, SF1, PRKAG3, TNIK, FCGR1A, HSP90AB1, TNFSF13, H2AZ1, PPFIA3, FGF18, MGAT1, FGF14, PRKAA1, FOXD3, DPPA3, SLC39A6, PDCD1,
SLC30A2, U2AF2, ANGPTL1, ACADL, SLC30A5, ZAN, DLX5, PLBD2, IGF2BP2, PRDX2, TRIB1, ITGA8, RXRG, SEMA3A, TXNRD2, LPAR1, PLCZ1, MDM2, NNT, TRPM7, TAGLN2, PFKL, SFRP2, TRIM28, CPE,
PNPLA2, SREBF2, PPFIA1, TNFAIP2, CMKLR2, MAN1A1, RPTOR, STS, SLC7A6, NPR3, ADAMTS4, SLC39A14, TAP1, SCD5, PFKM, SLC19A1, RARB, SEMA6A, MTNR1A, PTTG1, GJA5, MT-ATP8, YWHAH, MTNR1B, SLC39A8,
MIR10A, PIK3CG, GGN, AURKC, FUT5, PDHA1, NEK8, NCOA1, SLC30A4, CCL7, FZD9, ADAMTS9, MIR93, PKNOX2

Gene list: immature ovarian follicle
Primary ovarian follicles: immature ovarian follicles, each comprising an immature ovum and the specialized epithelial cells (follicle cells) that surround it. (BRENDA Tissue and Enzyme Source Ontology, BTO_0000410)
